X-linked atrophic macular degeneration
Mus musculus, Alliance of Genome Resources disease annotations

A macular degeneration characterized by macular atrophy causing progressive loss of visual acuity with minimal peripheral visual impairment that has material basis in hemizygous mutation in RPGR on chromosome Xp11.4.

Identifier: DOID:0112157
Parent terms: is a X-linked recessive disease; is a X-Linked Macular Dystrophy
Evidence codes: IEA electronic annotation

Associated genes (1):
- Rpgr (retinitis pigmentosa GTPase regulator): implicated via orthology, IEA based on RPGR (Hsa)
